Organism: Homo sapiens
Source: Harmonizome dataset COSMIC Cell Line Gene Mutation Profiles
Set type: cell line
Association: gene-cell line associations by mutation of gene in cell line
Measurement: gene mutation by data aggregation

Genes (556):
MAML1, PLD2, ANKRD30BL, DMD, MAGEE2, USH2A, FRMPD1, HAUS5, MGAT3, ARAP2, RNASE13, PSG2, PVR, NRROS, DEFA4, PTPMT1, TTC27, PTPN3, CAPN11, CDAN1, DTX2, LGMN, RPGR, ZNF287, UBR4,
SLC12A4, UTRN, FANCD2, MDFIC, CDH22, OR14A2, FANCI, ARHGEF25, TMPRSS5, SKIC3, CSMD3, FCGBP, DLG2, PSG1, ST6GAL2, XPOT, NOL8, CTNND1, VPS13B, FAF1, PCDHGA11, ATXN3, DCLK1, P3H1, DAGLB,
BCOR, C7, IKBIP, HTRA1, ASAP3, WWC3, CLDN16, F8, FZD3, CAPN13, TTLL11, CTCFL, TAP2, MECP2, KRT72, FTH1, PRAMEF1, MUC4, SYCP2L, OR5J2, CCDC92, LMAN2, LIAS, ZFHX4, PRPF19,
ZC3H12B, METTL15, XXYLT1, HOXA1, RP1, SLC2A1, NPAT, FAAH2, ANKRD60, GDI1, ATP2C1, GOLGA8H, AQP1, FBN2, MTCL1, STAG2, STK11, LIPK, ANK3, RIMS1, DNAH17, TEK, PABPC5, PLP2, SMG5,
PFN2, QSOX1, OPN4, VSTM1, IL17D, UGT3A2, EPB41L4A, MST1, PIWIL4, ABCC10, DCST1, MTMR9, ZIC4, METTL2A, PNPLA1, MKNK1, NFATC3, STK32B, MMP27, GPR85, NIBAN2, LRRIQ3, ASTN2, KIR3DL1, RHBG,
OR2M7, MGAT4B, SAMD9L, CREM, PIK3R4, ERMAP, UBR1, GRIK4, LIG1, MLST8, CCDC39, WASH3P, SLCO3A1, MAT2A, ZNF836, F5, GSE1, ZFYVE9, GAA, TFF2, SLC44A5, ZRANB3, CD82, GOLGA1, HOXB5,
PLEC, RBM8A, NCDN, MCM3AP, EXT1, PIBF1, BRINP2, TCTN1, MGAM, UBA1, DNAH8, HIVEP2, GLB1L2, ZNF83, DRP2, ACAP2, ADAMTSL2, SLN, KRT23, MYH13, PCDHA13, CUL4B, MMP26, DHX34, XPNPEP2,
MUC5B, CELA3B, RBM3, CEACAM3, IKZF3, ALKBH8, ALDH1L2, CSF2RB, SRPX2, GPNMB, APLNR, CFH, DCX, PNPLA3, YIF1B, RRP15, GIT1, ABL1, MTMR14, HENMT1, TNNT1, GREB1L, NFX1, DMGDH, ZNF134,
PRSS1, ASTN1, IL6ST, CORO1B, IDH2, PHC1, UTP20, SACK1A, CDH10, TRAF3IP3, LGALS13, SLC37A2, PDE8B, KRAS, USP28, SLC4A9, EPHA2, POLA1, ENTPD7, GBGT1, UNC5A, IGSF10, UBE2O, OR4M2, MIB1,
ZNF234, RFX3, NSD1, PCBP4, SLC5A8, MIPOL1, PTPRZ1, LRRC32, PACS1, PLCH1, TLR2, PCDHGA12, ZNF777, NDRG1, RANBP3L, MMP2, CIITA, DLEC1, ZBTB40, DCHS1, ASB2, VIPAS39, PXDN, HEATR1, ITGA2,
TNXB, PCDH9, NSUN5, OTOF, PARS2, ACAT2, SETD5, OR4M1, SLC4A8, MRPL45, RECQL4, AQP7, MORC2, CLP1, ADCY8, ATP2B4, KCNQ5, DOCK1, TPPP3, HNRNPC, ANKDD1A, GPA33, FABP7, CCDC78, NAV3,
CA4, WDR27, DDX55, KIF7, HLA-DOB, SNTG2, PCLO, CINP, CFAP43, VWCE, SIGLEC16, MUC5AC, ALG6, IL16, RB1, DNAH7, PPFIBP1, SHROOM4, NPTX1, CLPTM1, SPTLC1, FBXO17, ZNF518B, ZNF516, MELTF,
CLEC16A, INPP5E, TTF1, ITGA3, DSC2, CNTNAP2, MROH2A, ADAMTS13, ZNF423, POLD1, WAPL, PLEKHA8, SELE, FABP1, SF1, EPHA6, SMR3A, LEKR1, FOLR1, MARS2, KCNK10, MDN1, LPO, MEGF8, C1QTNF8,
ART3, OGFR, GABPB2, RNMT, ADCY1, AHNAK, RUNX1T1, HFM1, CYLC1, ZPBP2, MEN1, TRIM4, PATJ, FRMD4A, PCMTD1, ANK1, DLGAP5, UNC80, ACTN1, JADE3, CGNL1, NYNRIN, ZNF778, NAP1L4, SMO,
TAB3, ERN2, KIR3DL2, CDC123, HNRNPA2B1, AHSG, ST6GAL1, FLRT1, HIVEP3, ANAPC11, AHNAK2, FSD2, AMY2A, SFTPA2, TYR, STAB2, NUP210, CFAP251, WNK3, CMYA5, TNNC2, TTLL6, ZFP37, SLC27A3, COQ8B,
ROR2, THPO, NUTM2D, KIF1A, UXS1, LAMC3, ENTPD1, TMEM219, PREX2, SPATA1, LENG9, KIR2DL3, LRP10, OASL, LILRA3, TUBB8, MAGEB10, APBB3, CUL9, TGM3, UCP3, CHRM3, CER1, OBSCN, GNPDA1,
CCDC120, AMT, DDX51, DLG5, INTS2, SPIRE1, IKBKE, INO80, TBX20, ZNF835, KRTAP3-3, COL11A1, PLEKHG5, FREM1, ATP1A2, GRIN2B, SYCP2, PREX1, SEC63, DCLK3, L3MBTL4, NR1D1, USP35, INHBE, MYO3A,
TLR6, CHD8, CDHR3, TLE1, CCNP, LUZP1, FBH1, MYH8, APH1B, OPLAH, GPHRA, JCAD, NUAK2, ADD1, MT1B, NTNG2, OR52E6, GRM1, GPR179, FGD5, H2BC10, KARS1, DEFA3, CCDC18, AGR3,
SRP72, PCDH15, HMBOX1, NEXMIF, CCDC160, ENTREP1, NEK2, RAPGEF5, ADGRF1, ENDOV, DST, ANLN, MYO10, EPPIN, THRA, KIAA0586, TNRC6B, WNK4, WDR59, ST8SIA2, TTYH1, NWD1, OLFML1, FAM47C, MDGA1,
ADAM28, ZDBF2, IPO11, IRS4, MID1, AHR, ZSCAN25, GRXCR1, PTGER3, CALCR, SSTR2, OSMR, SNX13, CNDP2, XPO6, CNGA2, BBS2, PSG6, PIEZO2, FAT2, PC, PNMA5, KRT7, LAMA1, PHF10,
ZNF687, PALD1, RNF213, NUMA1, NIBAN3, TMEM168, KLHL20, ADGRD1, LIMA1, POLRMT, PTPRD, SMC2, POM121C, LTA, ZNF324, LUC7L3, CPXM2, CCDC62, ARMCX5, ISX, PRODH2, RRP12, ZDHHC5, IGFLR1, RELN,
ITIH6, MNDA, NFE2, FAHD1, VGLL3, CLIC2, CCDC86, TRIM36, RWDD3, TNS3, BTN3A1, CALD1, SIGLEC5, PTPN9, RPL35, TMEM201, SYNE1, COBL, PHYKPL, SYNM, KDM4C, TSPOAP1, KIF13A, PKD1L3, ZNF692,
TNFRSF21, XIRP2, TMEM132C, RBM39, LMX1A, NUP153

Gene set: SISO
